Organism: Danio rerio
Source: Gene Ontology annotations
Aspect: cellular component
Evidence codes: IBA biological aspect of ancestor

Genes annotated directly (1):
- itga1: part of, IBA

GO term: integrin alpha1-beta1 complex
An integrin complex that comprises one alpha1 subunit and one beta1 subunit.
Identifier: GO:0034665
Synonyms: alpha1-beta1 integrin complex; VLA-1 complex
Parent terms: is a integrin complex
